Organism: Homo sapiens
Source: miEAA, KEGG mature (part 2 of 2)

microRNAs, continued:
hsa-miR-4731-5p, hsa-miR-4732-5p, hsa-miR-4733-3p, hsa-miR-4733-5p, hsa-miR-4735-3p, hsa-miR-4735-5p, hsa-miR-4738-3p, hsa-miR-4738-5p, hsa-miR-4739, hsa-miR-4741, hsa-miR-4742-3p, hsa-miR-4742-5p, hsa-miR-4743-3p, hsa-miR-4745-5p, hsa-miR-4746-3p, hsa-miR-4747-3p, hsa-miR-4747-5p, hsa-miR-4748, hsa-miR-4749-3p, hsa-miR-4749-5p, hsa-miR-4752, hsa-miR-4753-3p, hsa-miR-4753-5p, hsa-miR-4755-3p, hsa-miR-4755-5p,
hsa-miR-4756-3p, hsa-miR-4756-5p, hsa-miR-4757-3p, hsa-miR-4758-3p, hsa-miR-4758-5p, hsa-miR-4760-3p, hsa-miR-4760-5p, hsa-miR-4761-3p, hsa-miR-4761-5p, hsa-miR-4762-3p, hsa-miR-4762-5p, hsa-miR-4763-3p, hsa-miR-4764-5p, hsa-miR-4765, hsa-miR-4767, hsa-miR-4768-3p, hsa-miR-4768-5p, hsa-miR-4769-3p, hsa-miR-4769-5p, hsa-miR-4770, hsa-miR-4771, hsa-miR-4772-3p, hsa-miR-4772-5p, hsa-miR-4773, hsa-miR-4774-3p,
hsa-miR-4774-5p, hsa-miR-4775, hsa-miR-4776-3p, hsa-miR-4777-3p, hsa-miR-4778-3p, hsa-miR-4779, hsa-miR-4780, hsa-miR-4781-3p, hsa-miR-4782-5p, hsa-miR-4783-5p, hsa-miR-4784, hsa-miR-4786-3p, hsa-miR-4786-5p, hsa-miR-4789-3p, hsa-miR-4789-5p, hsa-miR-4790-5p, hsa-miR-4791, hsa-miR-4793-3p, hsa-miR-4793-5p, hsa-miR-4794, hsa-miR-4795-3p, hsa-miR-4795-5p, hsa-miR-4796-3p, hsa-miR-4797-3p, hsa-miR-4797-5p,
hsa-miR-4799-5p, hsa-miR-4800-5p, hsa-miR-4801, hsa-miR-4803, hsa-miR-4804-3p, hsa-miR-483-3p, hsa-miR-483-5p, hsa-miR-484, hsa-miR-485-3p, hsa-miR-485-5p, hsa-miR-486-3p, hsa-miR-486-5p, hsa-miR-487a-3p, hsa-miR-487b-3p, hsa-miR-488-3p, hsa-miR-488-5p, hsa-miR-489-3p, hsa-miR-490-3p, hsa-miR-490-5p, hsa-miR-491-3p, hsa-miR-491-5p, hsa-miR-492, hsa-miR-493-5p, hsa-miR-494-3p, hsa-miR-494-5p,
hsa-miR-495-3p, hsa-miR-495-5p, hsa-miR-496, hsa-miR-497-3p, hsa-miR-497-5p, hsa-miR-498-5p, hsa-miR-4999-5p, hsa-miR-499a-3p, hsa-miR-499a-5p, hsa-miR-499b-3p, hsa-miR-5000-3p, hsa-miR-5000-5p, hsa-miR-5001-3p, hsa-miR-5001-5p, hsa-miR-5002-5p, hsa-miR-5003-3p, hsa-miR-5003-5p, hsa-miR-5006-3p, hsa-miR-5006-5p, hsa-miR-5007-3p, hsa-miR-5007-5p, hsa-miR-5008-5p, hsa-miR-5009-3p, hsa-miR-5009-5p, hsa-miR-500a-3p,
hsa-miR-500a-5p, hsa-miR-500b-3p, hsa-miR-500b-5p, hsa-miR-501-3p, hsa-miR-501-5p, hsa-miR-5010-3p, hsa-miR-5010-5p, hsa-miR-5011-5p, hsa-miR-502-3p, hsa-miR-502-5p, hsa-miR-503-3p, hsa-miR-503-5p, hsa-miR-504-3p, hsa-miR-504-5p, hsa-miR-5047, hsa-miR-505-3p, hsa-miR-505-5p, hsa-miR-506-3p, hsa-miR-506-5p, hsa-miR-507, hsa-miR-508-5p, hsa-miR-5087, hsa-miR-5088-3p, hsa-miR-5088-5p, hsa-miR-5089-3p,
hsa-miR-5089-5p, hsa-miR-509-3-5p, hsa-miR-509-5p, hsa-miR-5090, hsa-miR-510-3p, hsa-miR-511-3p, hsa-miR-512-5p, hsa-miR-513a-3p, hsa-miR-513a-5p, hsa-miR-513b-5p, hsa-miR-513c-3p, hsa-miR-513c-5p, hsa-miR-514a-5p, hsa-miR-514b-5p, hsa-miR-515-3p, hsa-miR-515-5p, hsa-miR-516b-5p, hsa-miR-517-5p, hsa-miR-5186, hsa-miR-5187-5p, hsa-miR-5189-3p, hsa-miR-5189-5p, hsa-miR-518a-3p, hsa-miR-518a-5p, hsa-miR-518b,
hsa-miR-518c-3p, hsa-miR-518c-5p, hsa-miR-518d-3p, hsa-miR-518d-5p, hsa-miR-518e-5p, hsa-miR-518f-3p, hsa-miR-518f-5p, hsa-miR-5190, hsa-miR-5191, hsa-miR-5192, hsa-miR-5193, hsa-miR-5195-5p, hsa-miR-5196-3p, hsa-miR-5196-5p, hsa-miR-5197-3p, hsa-miR-519a-3p, hsa-miR-519a-5p, hsa-miR-519b-3p, hsa-miR-519b-5p, hsa-miR-519c-3p, hsa-miR-519c-5p, hsa-miR-519d-3p, hsa-miR-519d-5p, hsa-miR-519e-3p, hsa-miR-519e-5p,
hsa-miR-520a-3p, hsa-miR-520a-5p, hsa-miR-520b-3p, hsa-miR-520c-3p, hsa-miR-520c-5p, hsa-miR-520d-3p, hsa-miR-520d-5p, hsa-miR-520e-3p, hsa-miR-520f-3p, hsa-miR-520f-5p, hsa-miR-520g-3p, hsa-miR-520g-5p, hsa-miR-520h, hsa-miR-522-3p, hsa-miR-522-5p, hsa-miR-523-5p, hsa-miR-524-5p, hsa-miR-525-5p, hsa-miR-526a-5p, hsa-miR-526b-3p, hsa-miR-526b-5p, hsa-miR-527, hsa-miR-532-3p, hsa-miR-539-3p, hsa-miR-539-5p,
hsa-miR-541-3p, hsa-miR-541-5p, hsa-miR-542-3p, hsa-miR-542-5p, hsa-miR-543, hsa-miR-544a, hsa-miR-544b, hsa-miR-545-3p, hsa-miR-545-5p, hsa-miR-548a-3p, hsa-miR-548a-5p, hsa-miR-548aa, hsa-miR-548ab, hsa-miR-548ac, hsa-miR-548ad-5p, hsa-miR-548ae-3p, hsa-miR-548ae-5p, hsa-miR-548ag, hsa-miR-548ah-3p, hsa-miR-548ah-5p, hsa-miR-548ai, hsa-miR-548aj-3p, hsa-miR-548aj-5p, hsa-miR-548ak, hsa-miR-548am-3p,
hsa-miR-548am-5p, hsa-miR-548an, hsa-miR-548ao-3p, hsa-miR-548ap-3p, hsa-miR-548ap-5p, hsa-miR-548aq-3p, hsa-miR-548aq-5p, hsa-miR-548ar-3p, hsa-miR-548ar-5p, hsa-miR-548as-3p, hsa-miR-548as-5p, hsa-miR-548at-3p, hsa-miR-548at-5p, hsa-miR-548au-3p, hsa-miR-548au-5p, hsa-miR-548av-3p, hsa-miR-548av-5p, hsa-miR-548aw, hsa-miR-548ay-3p, hsa-miR-548ay-5p, hsa-miR-548az-3p, hsa-miR-548az-5p, hsa-miR-548b-3p, hsa-miR-548b-5p, hsa-miR-548ba,
hsa-miR-548bb-3p, hsa-miR-548bb-5p, hsa-miR-548c-3p, hsa-miR-548c-5p, hsa-miR-548d-3p, hsa-miR-548d-5p, hsa-miR-548e-3p, hsa-miR-548e-5p, hsa-miR-548f-3p, hsa-miR-548f-5p, hsa-miR-548g-3p, hsa-miR-548g-5p, hsa-miR-548h-3p, hsa-miR-548h-5p, hsa-miR-548i, hsa-miR-548j-3p, hsa-miR-548j-5p, hsa-miR-548k, hsa-miR-548l, hsa-miR-548m, hsa-miR-548n, hsa-miR-548o-5p, hsa-miR-548p, hsa-miR-548q, hsa-miR-548s,
hsa-miR-548t-3p, hsa-miR-548t-5p, hsa-miR-548u, hsa-miR-548v, hsa-miR-548w, hsa-miR-548x-3p, hsa-miR-548x-5p, hsa-miR-548y, hsa-miR-548z, hsa-miR-550a-3p, hsa-miR-550b-2-5p, hsa-miR-551b-5p, hsa-miR-552-3p, hsa-miR-552-5p, hsa-miR-555, hsa-miR-556-5p, hsa-miR-557, hsa-miR-5571-5p, hsa-miR-5572, hsa-miR-558, hsa-miR-5580-3p, hsa-miR-5581-3p, hsa-miR-5581-5p, hsa-miR-5582-3p, hsa-miR-5582-5p,
hsa-miR-5583-3p, hsa-miR-5584-5p, hsa-miR-5585-3p, hsa-miR-5586-3p, hsa-miR-5587-5p, hsa-miR-5589-3p, hsa-miR-5589-5p, hsa-miR-559, hsa-miR-5590-3p, hsa-miR-5591-3p, hsa-miR-561-3p, hsa-miR-561-5p, hsa-miR-562, hsa-miR-563, hsa-miR-564, hsa-miR-567, hsa-miR-5680, hsa-miR-5681a, hsa-miR-5681b, hsa-miR-5682, hsa-miR-5683, hsa-miR-5685, hsa-miR-5687, hsa-miR-5688, hsa-miR-5689,
hsa-miR-569, hsa-miR-5692a, hsa-miR-5692b, hsa-miR-5692c, hsa-miR-5693, hsa-miR-5694, hsa-miR-5695, hsa-miR-5696, hsa-miR-5697, hsa-miR-5698, hsa-miR-5699-3p, hsa-miR-5699-5p, hsa-miR-570-3p, hsa-miR-570-5p, hsa-miR-5701, hsa-miR-5703, hsa-miR-5706, hsa-miR-571, hsa-miR-572, hsa-miR-573, hsa-miR-574-3p, hsa-miR-574-5p, hsa-miR-576-3p, hsa-miR-576-5p, hsa-miR-577,
hsa-miR-578, hsa-miR-5787, hsa-miR-579-3p, hsa-miR-580-3p, hsa-miR-581, hsa-miR-582-5p, hsa-miR-583, hsa-miR-584-5p, hsa-miR-585-3p, hsa-miR-585-5p, hsa-miR-586, hsa-miR-588, hsa-miR-589-3p, hsa-miR-590-3p, hsa-miR-590-5p, hsa-miR-592, hsa-miR-593-3p, hsa-miR-593-5p, hsa-miR-595, hsa-miR-597-3p, hsa-miR-597-5p, hsa-miR-599, hsa-miR-601, hsa-miR-603, hsa-miR-604,
hsa-miR-605-5p, hsa-miR-606, hsa-miR-6069, hsa-miR-607, hsa-miR-6072, hsa-miR-6074, hsa-miR-6077, hsa-miR-6079, hsa-miR-608, hsa-miR-6081, hsa-miR-6084, hsa-miR-6085, hsa-miR-6086, hsa-miR-6088, hsa-miR-6089, hsa-miR-610, hsa-miR-612, hsa-miR-6124, hsa-miR-6126, hsa-miR-6127, hsa-miR-6129, hsa-miR-613, hsa-miR-6130, hsa-miR-6131, hsa-miR-6133,
hsa-miR-6134, hsa-miR-614, hsa-miR-615-3p, hsa-miR-615-5p, hsa-miR-616-3p, hsa-miR-616-5p, hsa-miR-6165, hsa-miR-618, hsa-miR-619-3p, hsa-miR-619-5p, hsa-miR-620, hsa-miR-621, hsa-miR-622, hsa-miR-623, hsa-miR-624-3p, hsa-miR-624-5p, hsa-miR-625-3p, hsa-miR-625-5p, hsa-miR-627-3p, hsa-miR-628-3p, hsa-miR-628-5p, hsa-miR-629-3p, hsa-miR-629-5p, hsa-miR-630, hsa-miR-631,
hsa-miR-632, hsa-miR-633, hsa-miR-634, hsa-miR-635, hsa-miR-637, hsa-miR-638, hsa-miR-639, hsa-miR-641, hsa-miR-642a-3p, hsa-miR-642a-5p, hsa-miR-642b-3p, hsa-miR-642b-5p, hsa-miR-643, hsa-miR-644a, hsa-miR-645, hsa-miR-646, hsa-miR-648, hsa-miR-6499-3p, hsa-miR-650, hsa-miR-6500-3p, hsa-miR-6500-5p, hsa-miR-6501-3p, hsa-miR-6501-5p, hsa-miR-6502-3p, hsa-miR-6503-3p,
hsa-miR-6503-5p, hsa-miR-6504-3p, hsa-miR-6505-5p, hsa-miR-6506-5p, hsa-miR-6507-3p, hsa-miR-6507-5p, hsa-miR-6508-3p, hsa-miR-6508-5p, hsa-miR-6509-5p, hsa-miR-651-3p, hsa-miR-6511a-5p, hsa-miR-6512-3p, hsa-miR-6512-5p, hsa-miR-6513-5p, hsa-miR-6514-3p, hsa-miR-6515-3p, hsa-miR-6516-3p, hsa-miR-6516-5p, hsa-miR-652-3p, hsa-miR-652-5p, hsa-miR-653-3p, hsa-miR-654-3p, hsa-miR-654-5p, hsa-miR-655-3p, hsa-miR-655-5p,
hsa-miR-656-3p, hsa-miR-657, hsa-miR-658, hsa-miR-659-5p, hsa-miR-660-3p, hsa-miR-660-5p, hsa-miR-661, hsa-miR-663a, hsa-miR-663b, hsa-miR-664a-3p, hsa-miR-664a-5p, hsa-miR-664b-3p, hsa-miR-665, hsa-miR-668-3p, hsa-miR-670-3p, hsa-miR-671-5p, hsa-miR-6715a-3p, hsa-miR-6715b-3p, hsa-miR-6715b-5p, hsa-miR-6716-5p, hsa-miR-6717-5p, hsa-miR-6718-5p, hsa-miR-6719-3p, hsa-miR-6720-5p, hsa-miR-6721-5p,
hsa-miR-6722-3p, hsa-miR-6727-3p, hsa-miR-6727-5p, hsa-miR-6728-3p, hsa-miR-6729-3p, hsa-miR-6729-5p, hsa-miR-6730-3p, hsa-miR-6730-5p, hsa-miR-6731-3p, hsa-miR-6731-5p, hsa-miR-6732-5p, hsa-miR-6733-5p, hsa-miR-6734-3p, hsa-miR-6734-5p, hsa-miR-6735-3p, hsa-miR-6735-5p, hsa-miR-6736-3p, hsa-miR-6737-5p, hsa-miR-6738-3p, hsa-miR-6739-3p, hsa-miR-6739-5p, hsa-miR-6740-5p, hsa-miR-6741-3p, hsa-miR-6742-3p, hsa-miR-6743-5p,
hsa-miR-6744-5p, hsa-miR-6745, hsa-miR-6746-5p, hsa-miR-6747-3p, hsa-miR-6747-5p, hsa-miR-6748-3p, hsa-miR-6748-5p, hsa-miR-6749-3p, hsa-miR-6749-5p, hsa-miR-675-3p, hsa-miR-675-5p, hsa-miR-6751-3p, hsa-miR-6751-5p, hsa-miR-6752-3p, hsa-miR-6752-5p, hsa-miR-6753-3p, hsa-miR-6753-5p, hsa-miR-6754-3p, hsa-miR-6754-5p, hsa-miR-6755-5p, hsa-miR-6756-5p, hsa-miR-6757-3p, hsa-miR-6757-5p, hsa-miR-6758-3p, hsa-miR-6758-5p,
hsa-miR-6759-3p, hsa-miR-6759-5p, hsa-miR-676-5p, hsa-miR-6760-3p, hsa-miR-6760-5p, hsa-miR-6761-5p, hsa-miR-6762-3p, hsa-miR-6762-5p, hsa-miR-6763-5p, hsa-miR-6764-3p, hsa-miR-6765-3p, hsa-miR-6765-5p, hsa-miR-6766-5p, hsa-miR-6768-3p, hsa-miR-6768-5p, hsa-miR-6769a-3p, hsa-miR-6769b-3p, hsa-miR-6770-3p, hsa-miR-6770-5p, hsa-miR-6771-3p, hsa-miR-6771-5p, hsa-miR-6772-3p, hsa-miR-6773-3p, hsa-miR-6774-5p, hsa-miR-6775-5p,
hsa-miR-6777-3p, hsa-miR-6778-3p, hsa-miR-6778-5p, hsa-miR-6779-3p, hsa-miR-6779-5p, hsa-miR-6780a-3p, hsa-miR-6780a-5p, hsa-miR-6780b-3p, hsa-miR-6780b-5p, hsa-miR-6781-3p, hsa-miR-6781-5p, hsa-miR-6782-5p, hsa-miR-6783-3p, hsa-miR-6783-5p, hsa-miR-6785-5p, hsa-miR-6786-3p, hsa-miR-6786-5p, hsa-miR-6787-3p, hsa-miR-6787-5p, hsa-miR-6788-5p, hsa-miR-6789-3p, hsa-miR-6789-5p, hsa-miR-6790-5p, hsa-miR-6791-3p, hsa-miR-6791-5p,
hsa-miR-6792-3p, hsa-miR-6792-5p, hsa-miR-6793-3p, hsa-miR-6794-3p, hsa-miR-6794-5p, hsa-miR-6795-3p, hsa-miR-6795-5p, hsa-miR-6796-5p, hsa-miR-6797-5p, hsa-miR-6798-5p, hsa-miR-6799-5p, hsa-miR-6800-5p, hsa-miR-6801-3p, hsa-miR-6801-5p, hsa-miR-6802-3p, hsa-miR-6802-5p, hsa-miR-6803-3p, hsa-miR-6803-5p, hsa-miR-6804-3p, hsa-miR-6804-5p, hsa-miR-6805-5p, hsa-miR-6806-5p, hsa-miR-6807-5p, hsa-miR-6808-3p, hsa-miR-6808-5p,
hsa-miR-6809-3p, hsa-miR-6809-5p, hsa-miR-6810-3p, hsa-miR-6810-5p, hsa-miR-6811-3p, hsa-miR-6812-3p, hsa-miR-6812-5p, hsa-miR-6813-5p, hsa-miR-6814-5p, hsa-miR-6815-5p, hsa-miR-6816-3p, hsa-miR-6816-5p, hsa-miR-6817-3p, hsa-miR-6817-5p, hsa-miR-6818-3p, hsa-miR-6818-5p, hsa-miR-6819-3p, hsa-miR-6819-5p, hsa-miR-6820-3p, hsa-miR-6821-5p, hsa-miR-6822-3p, hsa-miR-6823-3p, hsa-miR-6824-3p, hsa-miR-6825-5p, hsa-miR-6826-3p,
hsa-miR-6826-5p, hsa-miR-6827-3p, hsa-miR-6827-5p, hsa-miR-6828-3p, hsa-miR-6828-5p, hsa-miR-6829-3p, hsa-miR-6829-5p, hsa-miR-6830-5p, hsa-miR-6831-3p, hsa-miR-6831-5p, hsa-miR-6832-3p, hsa-miR-6832-5p, hsa-miR-6833-3p, hsa-miR-6833-5p, hsa-miR-6834-5p, hsa-miR-6835-3p, hsa-miR-6835-5p, hsa-miR-6836-3p, hsa-miR-6837-5p, hsa-miR-6838-5p, hsa-miR-6839-3p, hsa-miR-6840-3p, hsa-miR-6840-5p, hsa-miR-6841-5p, hsa-miR-6842-3p,
hsa-miR-6842-5p, hsa-miR-6843-3p, hsa-miR-6844, hsa-miR-6845-3p, hsa-miR-6845-5p, hsa-miR-6846-3p, hsa-miR-6846-5p, hsa-miR-6847-3p, hsa-miR-6847-5p, hsa-miR-6848-3p, hsa-miR-6848-5p, hsa-miR-6849-3p, hsa-miR-6849-5p, hsa-miR-6851-5p, hsa-miR-6852-5p, hsa-miR-6853-3p, hsa-miR-6853-5p, hsa-miR-6854-5p, hsa-miR-6855-3p, hsa-miR-6855-5p, hsa-miR-6856-3p, hsa-miR-6856-5p, hsa-miR-6857-5p, hsa-miR-6858-5p, hsa-miR-6859-3p,
hsa-miR-6859-5p, hsa-miR-6860, hsa-miR-6861-3p, hsa-miR-6861-5p, hsa-miR-6862-5p, hsa-miR-6864-3p, hsa-miR-6864-5p, hsa-miR-6865-3p, hsa-miR-6865-5p, hsa-miR-6866-3p, hsa-miR-6866-5p, hsa-miR-6867-3p, hsa-miR-6867-5p, hsa-miR-6868-3p, hsa-miR-6869-3p, hsa-miR-6869-5p, hsa-miR-6870-5p, hsa-miR-6871-3p, hsa-miR-6871-5p, hsa-miR-6872-3p, hsa-miR-6873-3p, hsa-miR-6873-5p, hsa-miR-6874-3p, hsa-miR-6874-5p, hsa-miR-6875-3p,
hsa-miR-6875-5p, hsa-miR-6876-5p, hsa-miR-6877-3p, hsa-miR-6877-5p, hsa-miR-6878-5p, hsa-miR-6879-3p, hsa-miR-6879-5p, hsa-miR-6880-5p, hsa-miR-6881-3p, hsa-miR-6882-3p, hsa-miR-6882-5p, hsa-miR-6883-3p, hsa-miR-6883-5p, hsa-miR-6884-3p, hsa-miR-6884-5p, hsa-miR-6885-3p, hsa-miR-6885-5p, hsa-miR-6886-3p, hsa-miR-6887-3p, hsa-miR-6887-5p, hsa-miR-6888-3p, hsa-miR-6888-5p, hsa-miR-6890-3p, hsa-miR-6890-5p, hsa-miR-6891-3p,
hsa-miR-6891-5p, hsa-miR-6892-3p, hsa-miR-6892-5p, hsa-miR-6893-3p, hsa-miR-6893-5p, hsa-miR-6894-5p, hsa-miR-6895-3p, hsa-miR-6895-5p, hsa-miR-7-1-3p, hsa-miR-7-5p, hsa-miR-708-3p, hsa-miR-708-5p, hsa-miR-7106-5p, hsa-miR-7107-3p, hsa-miR-7107-5p, hsa-miR-7108-3p, hsa-miR-7109-3p, hsa-miR-7109-5p, hsa-miR-7110-3p, hsa-miR-7110-5p, hsa-miR-7111-3p, hsa-miR-7111-5p, hsa-miR-7112-3p, hsa-miR-7113-3p, hsa-miR-7113-5p,
hsa-miR-7114-3p, hsa-miR-7114-5p, hsa-miR-7151-3p, hsa-miR-7151-5p, hsa-miR-7152-5p, hsa-miR-7154-3p, hsa-miR-7154-5p, hsa-miR-7155-3p, hsa-miR-7155-5p, hsa-miR-7156-5p, hsa-miR-7157-5p, hsa-miR-7158-5p, hsa-miR-7159-3p, hsa-miR-7159-5p, hsa-miR-7160-5p, hsa-miR-7161-3p, hsa-miR-7161-5p, hsa-miR-7162-3p, hsa-miR-718, hsa-miR-744-3p, hsa-miR-744-5p, hsa-miR-758-3p, hsa-miR-758-5p, hsa-miR-759, hsa-miR-760,
hsa-miR-761, hsa-miR-762, hsa-miR-764, hsa-miR-765, hsa-miR-766-3p, hsa-miR-766-5p, hsa-miR-767-3p, hsa-miR-767-5p, hsa-miR-769-3p, hsa-miR-769-5p, hsa-miR-7703, hsa-miR-7704, hsa-miR-7706, hsa-miR-7843-3p, hsa-miR-7843-5p, hsa-miR-7844-5p, hsa-miR-7845-5p, hsa-miR-7847-3p, hsa-miR-7848-3p, hsa-miR-7849-3p, hsa-miR-7850-5p, hsa-miR-7852-3p, hsa-miR-7853-5p, hsa-miR-7854-3p, hsa-miR-7855-5p,
hsa-miR-7856-5p, hsa-miR-7973, hsa-miR-7974, hsa-miR-7976, hsa-miR-7977, hsa-miR-7978, hsa-miR-802, hsa-miR-8052, hsa-miR-8053, hsa-miR-8054, hsa-miR-8055, hsa-miR-8057, hsa-miR-8058, hsa-miR-8059, hsa-miR-8060, hsa-miR-8061, hsa-miR-8062, hsa-miR-8063, hsa-miR-8064, hsa-miR-8066, hsa-miR-8067, hsa-miR-8068, hsa-miR-8069, hsa-miR-8070, hsa-miR-8071,
hsa-miR-8073, hsa-miR-8076, hsa-miR-8077, hsa-miR-8078, hsa-miR-8079, hsa-miR-8080, hsa-miR-8082, hsa-miR-8083, hsa-miR-8085, hsa-miR-8087, hsa-miR-8089, hsa-miR-8485, hsa-miR-873-3p, hsa-miR-873-5p, hsa-miR-874-3p, hsa-miR-874-5p, hsa-miR-875-3p, hsa-miR-875-5p, hsa-miR-876-3p, hsa-miR-877-3p, hsa-miR-877-5p, hsa-miR-885-3p, hsa-miR-885-5p, hsa-miR-887-5p, hsa-miR-888-3p,
hsa-miR-888-5p, hsa-miR-889-3p, hsa-miR-889-5p, hsa-miR-890, hsa-miR-891a-3p, hsa-miR-891b, hsa-miR-892b, hsa-miR-892c-3p, hsa-miR-892c-5p, hsa-miR-9-3p, hsa-miR-9-5p, hsa-miR-922, hsa-miR-924, hsa-miR-92a-1-5p, hsa-miR-92a-2-5p, hsa-miR-92a-3p, hsa-miR-92b-3p, hsa-miR-92b-5p, hsa-miR-93-3p, hsa-miR-93-5p, hsa-miR-933, hsa-miR-935, hsa-miR-936, hsa-miR-938, hsa-miR-939-3p,
hsa-miR-939-5p, hsa-miR-940, hsa-miR-941, hsa-miR-942-3p, hsa-miR-942-5p, hsa-miR-944, hsa-miR-95-3p, hsa-miR-95-5p, hsa-miR-9500, hsa-miR-96-3p, hsa-miR-96-5p, hsa-miR-98-3p, hsa-miR-98-5p, hsa-miR-99a-5p, hsa-miR-99b-5p

microRNA set: FoxO signaling pathway
